Set: EIF3E
Organism: Homo sapiens
Source: Harmonizome dataset MSigDB Cancer Gene Co-expression Modules
Set type: co-expressed gene
Association: gene-gene associations by co-expression of genes across collections of microarray samples
Measurement: gene expression by microarray or RNA-seq
eukaryotic translation initiation factor 3, subunit E.  (NCBI Entrez Gene Database, 3646)
Link: http://www.broadinstitute.org/gsea/msigdb/cards/MORF_EIF3S6

Genes (211):
ACP1, AIMP1, ANAPC5, ANP32B, AP3S1, ATP5MC2, ATP5MG, ATP5PO, BTF3, CANX, CBX3, CCDC59, CCNI, CCT2, CCT7, CDV3, CNBP, CNOT7, COPS5, COX4I1, COX5B, COX7A2L, COX7C, CTDNEP1, CYC1,
DAP3, DAZAP2, DDOST, DDX39A, DDX47, DDX49, DDX50, DRG1, EEF1B2, EEF1D, EEF1G, EEF2, EIF3D, EIF3E, EIF3F, EIF3G, EIF3H, EIF3K, EIF3L, EIF3M, EIF4A1, EIF4A2, EIF4B, EIF4H, ERP29,
FAU, FBL, GDI2, GTF3A, H2AZ2, HADHA, HADHB, HDAC1, HDGF, HMGN1, HNRNPA1, HNRNPC, HNRNPUL1, HSP90AA1, HSP90AB1, IFRD1, INTS8, IST1, JTB, KARS1, KHDRBS1, LETMD1, LSM7, LYPLA1, MACROH2A1,
MDH1, MRPL9, MTDH, MTIF2, NACA, NAP1L1, NDUFS4, NDUFV1, NOL11, NONO, NPM1, NSA2, NUCLEOLIN, PABPC1, PABPC3, PAPOLA, PARK7, PCBP2, PCMT1, PMPCB, PNRC2, POLR1D, PPP2R1A, PSMB1, PTMA,
QARS, RAB8A, RACK1, RAD23A, RAN, RBBP6, RBMX, RPL10A, RPL11, RPL12, RPL13, RPL13A, RPL14, RPL15, RPL17, RPL18, RPL18A, RPL19, RPL21, RPL22, RPL23, RPL23A, RPL24, RPL27, RPL27A,
RPL28, RPL29, RPL3, RPL30, RPL31, RPL32, RPL34, RPL35, RPL35A, RPL36, RPL36A, RPL36AL, RPL37, RPL38, RPL39, RPL4, RPL41, RPL5, RPL6, RPL7, RPL7A, RPL8, RPL9, RPLP2, RPS10,
RPS12, RPS13, RPS14, RPS15, RPS16, RPS17, RPS18, RPS19, RPS2, RPS20, RPS21, RPS23, RPS24, RPS25, RPS27A, RPS28, RPS29, RPS3, RPS3A, RPS4X, RPS6, RPS7, RPS8, RPS9, RPSA,
RSL1D1, SET, SF3A2, SH3BGRL, SKP1, SLC25A3, SLC25A6, SLC7A5P1, SMARCD2, SNRPA, SNRPE, SNX3, SRP14, SRRM1, SRSF3, SRSF7, SRSF9, SSR2, ST13, STARD7, SUMO2, TAF11, TAF1D, TCEA1, TKT,
U2AF1, UBA2, UBA52, UQCRB, UQCRC2, UQCRFS1, UQCRH, UXT, VDAC2, YWHAQ, YWHAZ
